microRNA set: NONMMUG036481
Species: Mus musculus
Database: miEAA, NPInter precursor

microRNAs (3):
- mmu-mir-23a
- mmu-mir-375
- mmu-mir-23b
